# FliA iModulon

Organism: Escherichia coli K-12 MG1655
Source: iModulonDB, dataset precise1k
Method: independent component analysis of an RNA expression compendium
Expression variance explained: 2.63%

Member genes:
- ykfB (b0250): CP4-6 prophage; protein YkfB
- modA (b0763): molybdate ABC transporter periplasmic binding protein [Inorganic ion transport and metabolism]
- modB (b0764): molybdate ABC transporter membrane subunit [Inorganic ion transport and metabolism]
- modC (b0765): molybdate ABC transporter ATP binding subunit [Inorganic ion transport and metabolism]
- flgN (b1070): flagellar biosynthesis protein FlgN [Cell motility]
- flgM (b1071): anti-sigma factor for FliA (sigma(28)) [Cell motility]
- flgK (b1082): flagellar hook-filament junction protein 1 [Cell motility]
- flgL (b1083): flagellar hook-filament junction protein 2 [Cell motility]
- bhsA (b1112): DUF1471 domain-containing multiple stress resistance outer membrane protein BhsA [Cell wall/membrane/envelope biogenesis]
- ycgR (b1194): flagellar brake protein YcgR [Cell wall/membrane/envelope biogenesis]
- trg (b1421): methyl-accepting chemotaxis protein Trg [Cell motility]
- flxA (b1566): Qin prophage; protein FlxA
- ves (b1742): HutD family protein Ves [Function unknown]
- ynjH (b1760): DUF1496 domain-containing protein YnjH [Function unknown]
- cheZ (b1881): chemotaxis protein CheZ [Translation, ribosomal structure and biogenesis]
- cheY (b1882): chemotaxis protein CheY [Transcription]
- cheB (b1883): protein-glutamate methylesterase/protein glutamine deamidase [Cell motility]
- cheR (b1884): chemotaxis protein methyltransferase [Translation, ribosomal structure and biogenesis]
- tap (b1885): methyl-accepting chemotaxis protein Tap [Cell motility]
- tar (b1886): methyl-accepting chemotaxis protein Tar [Cell motility]
- cheW (b1887): chemotaxis protein CheW [Cell motility]
- cheA (b1888): chemotaxis protein CheA [Cell motility]
- motB (b1889): motility protein B [Cell motility]
- motA (b1890): motility protein A [Cell motility]
- fliZ (b1921): DNA-binding transcriptional regulator FliZ [Transcription]
- fliC (b1923): flagellar filament structural protein [Cell motility]
- fliD (b1924): flagellar filament capping protein [Cell motility]
- fliS (b1925): flagellar biosynthesis protein FliS [Cell motility]
- fliT (b1926): flagellar biosynthesis protein FliT [Transcription]
- fliK (b1943): flagellar hook-length control protein [Cell motility]
- aer (b3072): aerotaxis sensor receptor, flavoprotein [Signal transduction mechanisms]
- yhjG (b3524): AsmA family protein YhjG [Cell wall/membrane/envelope biogenesis]
- pdeH (b3525): c-di-GMP phosphodiesterase PdeH [Signal transduction mechanisms]
- uhpT (b3666): hexose-6-phosphate:phosphate antiporter [Inorganic ion transport and metabolism]
- crfC (b4109): clamp-binding sister replication fork colocalization protein [Function unknown]
- yjcZ (b4110): uncharacterized protein YjcZ [Function unknown]
- tsr (b4355): methyl-accepting chemotaxis protein Tsr [Cell motility]

Regulator: FliA
Function: Sigma 28; flagellum biosynthesis and export, motility
Category: Uncharacterized
Overlap with the known regulon: precision 92%, recall 47%
